# Cowpox virus CPXV179 protein (gene: CPXV179 CDS)

Organism: Homo sapiens
Source: Enrichr library Virus-Host PPI P-HIPSTer 2020
Set type: human proteins that interact, or are predicted to interact, with a virus or viral protein
Resource: http://phipster.org/

Genes (81):
STAT3, HSP90AB1, EZR, ARRB2, SRC, FASLG, ACTL6A, ACTR3C, SQSTM1, APP, MYC, TRIB3, VARS1, KMT2B, HSPA8, WASF1, LMTK3, VCAM1, ANTXRL, BAG6, ACTA1, FN1, HSPA4, PFN4, WIPF2,
STAT1, CD8A, TRIM28, FMNL1, POTEF, TP53, MEX3C, RBM20, PFN1, WASL, DTX3, ACTBL2, CSNK2A1, EP300, ACTG2, ACTR2, ACTA2, ACTB, HOXB2, ACTG1, ACTL7B, GRB2, ACTR1B, WAS, ZIC5,
DIAPH1, ENAH, BCL6, ACTL10, WASF2, EVL, CDK12, SUMO2, BAG3, DYNLL1, POTEKP, VASP, POTEE, SIRT1, DAAM1, STMN4, ARHGEF11, CCNT1, HTT, ACTL7A, ESPN, ACTR1A, SRPK2, PCLO, SMAD3,
ELAVL1, IRS4, PFN2, ACTC1, PFN3, HOXD8
